Organism: Rattus norvegicus
Source: Gene Ontology annotations
Aspect: molecular function
Evidence codes: IEA electronic annotation; ISO sequence orthology; ISS sequence or structural similarity

Genes annotated directly (1):
- Noct (nocturnin): enables, ISS; IEA; ISO

GO term: NADPH phosphatase activity
Catalysis of the reaction: NADPH + H2O = NADH + hydrogenphosphate.
Identifier: GO:0102757
Parent terms: is a phosphatase activity
